Organism: Homo sapiens
Source: CellMarker 2.0
Tissue: Peripheral blood
Condition: normal

Marker genes (1):
- CEACAM8 (CEA cell adhesion molecule 8): reported as CD66b; experiment (PMID 31258530)

Cell type: Polymorphonuclear neutrophil, Peripheral blood
Cell Ontology: CL:0000096
Papers: Extracellular Chromatin Triggers Release of Soluble CEACAM8 Upon Activation of Neutrophils. Frontiers in immunology 2019 (PMID 31258530)
